Set: FOXA1 21915096 ChIP-Seq LNCaP-1F5 Human
Species: Homo sapiens
Database: Enrichr library ChEA 2022
Study: PMID:21915096
Set type: target genes near binding peaks of a transcription factor in ChIP experiments
Resource: https://maayanlab.cloud/chea3/

Genes (1641):
HEG1 HABP2 NIPSNAP3B MAFK NDUFB4 DHX36 SORBS3 SEC24B GBP7 P2RY1 CAMK2D TBC1D22B ANXA2 PPDPF FURIN FBXO32 ADAMTS9 SHROOM2 MSH2 CEBPB POLR1D PYROXD1 KCTD3 RASAL2 PAK6
HINT1 RIN2 TIPARP TGFA ZBTB42 STX19 AHNAK JMY LRRFIP2 MMP7 BTF3 CPEB3 PHAX PAGE4 PTPRB DNAJA2 TBX3 ADAM8 HSF1 PRRC1 MAP2K3 PIGZ OTUD7B TNFSF10 MCEE
SLC30A4 MANBA KISS1 MAGOHB DCLK2 HHIPL2 UBE3C PPIP5K2 ZFHX3 PEBP4 FEM1B ATP8A1 MYO5C TAS2R13 ISX MED17 TRIM33 DNAH8 HMGCS2 ANXA9 CDHR3 TMEM87A CAPN9 GULP1 TEDDM1
SMAD1 MOAP1 RAB11FIP1 TTC14 NOS2 SLC25A37 EIF2B5 DIAPH3 BTBD8 PPP3CA MSL2 ADH5 PTBP1 PKDCC OAS3 PAX9 SMARCE1 SERPINA7 ACP6 IQSEC1 AKAP5 CSDE1 EAPP TC2N EYA3
MRPS9 BAIAP3 RWDD2A PRELID2 SPRED2 PYGB MBNL2 PTBP2 TGM4 HLX TRAPPC9 LRRC55 RHOH SLC22A23 PEX10 TMEM59 RNPC3 ZNF395 OR13G1 MYO1B ZC3H14 NOS1AP ERAP2 ACP2 ZNF575
RNF212 DCUN1D3 UBE2B SDCBP2 ASRGL1 FZD7 NEDD4L EIF4EBP3 TOX3 PARD6G SEL1L2 ERP44 DOCK1 MED1 SLC38A8 ARID5B SCML1 TCL1B CD6 SPATA2 MRPS14 CARTPT UBE2H GALR1 OLFML2B
EIF3L ANKRD16 FMN1 FBL FEZF1 ABAT TMCC3 IGBP1 NADK SLC45A2 ALG6 ATP6V1G3 GUCA1B GLO1 SMAD4 ATP10A REPS2 MAP3K4 SHF PLEKHH1 CAPN13 PRUNE2 SPDEF EIF2S2 CA1
DLX1 UBAP1 ST6GALNAC3 WDFY1 PLXNA2 RASGEF1A NMT2 ETV4 LPCAT3 ECHDC1 B4GALT1 CHURC1 KRTAP15-1 SRPK1 BTG1 RSL24D1 FRYL GTF2I GALNT12 CALM2 SPRR3 GMFB NDUFS2 RICTOR GPX7
KCNB2 TMPRSS13 TBR1 B4GALT4 VEGFB CNPY3 LRCH4 KIAA1217 NUDT3 CPNE4 AP3D1 CPOX TANK SLCO1C1 LRP12 ERGIC1 SCNN1A LCLAT1 ZNF3 NLGN1 HEXIM2 REEP3 MAPK6 SLC4A8 DUSP1
HEY2 BCAS3 GHR NEK7 PDGFB SLC26A3 SH3YL1 WDTC1 TMEM129 TMEM11 FRY RPL27 ABHD12B THRSP CREB3L4 ARHGEF37 TRPM1 XDH ACTC1 FOLR1 UTP3 NGB KRTDAP SMAD2 SENP1
EPDR1 CLDN25 ANO3 CRCT1 DHRS9 SST DNAH6 POU6F1 LMF1 SCNN1B SERPINB8 FRMD3 GCG GOLT1A CCR2 DCST1 TECTB LEMD1 RIF1 CLPX FOXA2 IFNGR1 MAPK1IP1L ITSN2 GLUL
AGR2 FOXJ3 CAPN5 ITPRIP ASPG CRIM1 AQP3 PTPRA KRTAP20-3 PDLIM3 ZNF33B MMP15 ARNT RNF26 KYNU CLPB SORT1 BICC1 CNR2 TRIM68 DNAJC5 PMF1 DSP PAIP2B CALML5
NECAB3 SLC29A3 AMHR2 HEBP2 DUSP22 RPN2 F2RL1 GTF3C3 PLIN1 FOXP1 GRHL1 ERMN ITGB5 SPIN4 OR10G2 PPP2R3A ORAI1 PGBD3 MC5R TCP11L2 UBXN7 ELL2 NCOA5 MKLN1 LSM11
CNOT6L THAP4 KDM6A EFNA5 EPHB3 MESP1 PQBP1 PIWIL1 EIF3I PRKD1 GCLC RFESD COG1 ELK3 RFC4 NFKBIA SEMA3E PIK3AP1 TM4SF1 RPL22 MASP1 SEMA6D PRR3 AASDH DIO1
HNRNPL ELAC1 GNAI1 ANAPC1 HYLS1 SLC11A2 GHRHR GAK RAB20 MYC BCL2L1 RALGAPA1 KLF5 NEK9 CALU HEATR6 KLHL28 CSNK1E GLTP TRERF1 CCDC6 FTH1 AKAP8L PHLDA1 TBCC
SPRY1 PMP22 WNT2B CYTH3 VPS37C CFL2 DNMBP MME NSMAF ATF6 PRCD USP24 TP53INP2 GKN2 SLC25A33 MEIS1 PPP2R5A MIA3 ST8SIA1 ROCK2 BDH2 HSPA4 PRICKLE1 YWHAQ KLF9
SHKBP1 MKRN1 INSRR NEO1 PRRG4 DCTN6 NRSN2 TFCP2L1 SMAD9 TEKT1 SIRT4 SMCHD1 HTR3C BRD8 DRC9 SLC2A5 CORO7 MAPKAPK2 CNIH3 IL24 EPN1 GPD1L CST9 ACSM1 EGLN3
PGAM2 KCNRG TSPAN5 GPBP1L1 SASH1 ABCB10 STK35 ADI1 USP44 SYNJ2 SAMD8 PHF10 OTP LIPT1 SEMA4D DHRS3 GPR108 AHNAK2 GNB1 ACER2 CADM1 DNAH5 SAT1 CLNS1A EXPH5
DOCK2 CWC15 TLE1 CTSK NOP14 RAB11FIP2 CAPN11 BCL9 LGALS8 ATXN7L1 HEPACAM CSRP2 P4HA3 OVOL1 DCAF6 ACE2 RGS13 PLAGL2 NXPH2 ARHGAP40 NEDD4 NIPAL2 AMBP E4F1 SUN3
MSH5 BCOR PACSIN3 CLEC11A SCGB1D2 SOX14 THBS4 CLCN6 CDC14A CHCHD4 BMP7 BCL6 PLA2G2A USP22 PLD1 ASF1B GJA3 LACTB2 MAP7D1 PHLPP1 MEF2D SPIC SPATA20 DNM1L RHOU
PRTG GRAMD1A TUT1 RDX CITED2 GLRX2 SPTBN2 SMPDL3A SFTPA2 MLXIP FDFT1 P2RX2 ZBTB37 RHOT1 APOB ARAP2 KIF20A HDAC11 EFNA1 PTGER4 OCLN CHD1L KRT4 CD93 TSPAN1
TBC1D23 KLHDC8A ADD3 LRRIQ1 TSN CAMK1 KCTD9 PLEKHH2 DRC8 TTC33 BDP1 LHX9 KDM5B MDM2 HGD TBX19 FAH RILP COL10A1 MEX3C KCNJ15 YTHDC1 CLDN16 XPO7 ST6GALNAC1
HDDC2 ANGEL1 DAP3 TRIP4 FAM174B PRDX6 CLDN7 TUSC3 DUSP4 TLR7 PM20D2 BCLAF1 BMP1 GET4 DENND1A ADAM9 TELO2 OR51E2 CORO6 CTXN3 STK17A SBF2 ARHGAP15 ARIH1 NEDD1
MS4A7 LHFPL3 GLUD1 C4BPB SLC37A3 IKZF3 GNAT3 SMYD3 VPS8 SLC44A4 KLRK1 AGTRAP RBM12B LGR4 FAM53B TPCN1 ANGPT2 GJD2 ZDHHC2 TM4SF18 THUMPD1 SCUBE2 TAS2R5 TRIM36 TRIM42
IDO1 CPSF7 LFNG GNPTAB PBLD GNPAT JMJD4 BOLA1 TLL1 FGL2 RANBP9 ZC3HAV1 MUSK ATOH1 HMG20A TMEM88 PAX6 NUPR1 CBFA2T2 PIK3CA TPRG1L ZMYND8 AMBRA1 LRCH3 PIGT
COL16A1 ABCC11 GNA12 PRR15L HEPACAM2 ATF2 PDE11A KLHL23 SELE SNX25 TMEM42 UCHL3 ZNF250 INHBA NR2F2 ZFAND2A CXXC5 FOXB1 RPS6KA3 RAPGEF5 TRAPPC4 VPS45 SIAH2 HS6ST2 YIPF4
CISD2 ECT2 FAM43A PTPN13 RFT1 SPINT1 GPRC5C EDARADD MBOAT2 NANOS1 HP1BP3 MORF4L1 STX3 USP10 FUT8 SIRAL1 SLC10A6 DDR1 COBLL1 FAM171B REPS1 FNTA SH2D4A PIK3C3 RADIL
CYTL1 BCHE CYB561 HBP1 KRT18 MAX AGTR1 ROR1 LGALS3 RBM17 REG1A CTRL RANGAP1 SIK1 AMACR SATB1 NRARP KIF25 NDFIP1 GOLGA3 BIK HES6 ING3 MYOZ3 RPS13
RPL22L1 LIFR GJB3 ST6GALNAC4 RPH3AL TSPAN4 GPR65 TARS2 UCHL5 RUNDC1 MTOR ATP6V0B CD177 FSHB MMP10 FBXO31 TFB2M SYT17 COPE TBX4 SLC26A5 WDR48 TMEM229A GATAD2A MRPS18A
TXNIP LARP4 SLC25A30 CLN8 PEX13 THSD4 ZBBX TMEM92 LRRN4 ITLN1 AKTIP NUP210L LMO4 CRNKL1 TPM3 PAH TNRC18 DHCR24 SLC36A2 UNC5B ARID1B CHRNA9 PER2 TMEM8B ODC1
CDK2 CITED4 EVX2 ZNF565 PER1 SESN1 PSMD1 AGPS CDK1 STAM2 KCND3 SMARCA1 NPC1L1 ZBTB39 ADAM7 ANP32A TMEM205 IGF1 BAZ2A CUEDC1 SETD7 TMEM167B KLF6 GOLIM4 MON1B
TLE3 RGS3 CNTN2 PCDHGA5 FUZ PPT2 VPS72 IL17REL MATN3 HGSNAT MRS2 NUMB FBXO38 PHYHD1 FGFR2 HEXA INTS3 ITGA3 WDFY3 PLXNC1 PNLIPRP3 KLK13 PTPN3 HAUS1 ASAH1
GPR158 RMI1 CLSTN2 KRT73 MYADM HDGFL1 CPEB2 EPB41L4B HACL1 IL1RAP KLHL15 GPX3 SRP9 RAP1B PON1 DAPK1 PHC1 LRTOMT ADIPOQ PITPNB ACSL4 LZTFL1 PROX1 PSMD13 RAMP1
KIAA0408 DYNLL2 TCEA1 CTNND1 PIP5K1B GOLM1 PGRMC2 SCGB3A1 TUBB6 RDH12 CDX2 USPL1 DBT REEP4 CLASP2 PLEKHA5 COLEC11 HDAC4 OSBP APP SACS ANKRD40 SRF ARID1A PRKAA2
NEGR1 ALOXE3 SOX13 RTN1 RAB33A ZMIZ1 TSPYL1 RRP12 RAB7A MRFAP1L1 MB ADAM2 PSME4 NUAK2 GPR52 HPGDS INHBB PPM1K HNRNPM EXO1 NFATC4 GRID1 SLC2A12 FILIP1 TNFAIP3
OR2G3 IFIT1B TRIM13 PSMD7 ABCA10 ASNSD1 PLCB4 PPP2CA NRXN1 PHTF2 HSPB1 KLK2 PMCH TBC1D14 PHF12 KATNAL1 ATXN1 PLA2G2F PCF11 TRIM52 ECH1 CYP3A43 MED14 CYB5B ZMYND19
KLHL30 DNASE2B ASAP2 LYZ CACNG4 ACTR8 DNAJC12 CREB3L1 SON KSR1 DAAM2 INTS1 CASD1 ABCB4 RCBTB1 TMEM170A SLC16A2 PAQR9 ETF1 BBX RASSF5 HERPUD1 TRIM26 HSBP1L1 MTMR2
CARHSP1 HTR3B HAPLN2 CENPP COMMD3 TRIM34 LRRC69 CBR3 TMEM126B POLE3 ZKSCAN1 TACR1 HIVEP1 AKT2 DNAJB4 PIM1 SECISBP2L FRAS1 ZHX2 LRIG2 MTMR14 HRNR HOXA4 UGT2B15 WEE1
EZH1 SGCB MKNK2 CYP2R1 DYRK2 GNRH2 ACMSD TES G2E3 IPPK ZNF804A RGMB NUP210 EEF2K GMPS SLC36A3 MYSM1 BAMBI PIP CDHR1 BAHCC1 KCNJ3 SLAMF9 FBXO28 TF
TRIL IRF2BP2 KDR NMD3 RANGRF SUFU NR1I2 GSR BAALC PHGR1 GTF2A2 RRBP1 UTRN ARID5A RPL14 CCNDBP1 PPP1R15B SPDYE4 TERF2IP ATP6V1G1 GSX1 PDZRN3 IL1RAPL2 SOAT1 GFRA3
PRKAA1 HTR2B GADD45G MTMR9 FBXL18 PSMD14 NBR1 PHF8 MSMB MTR SNRPE SIK3 STARD13 ACSF3 VWC2 PDE1B HOXA10 HMGN4 ANGPTL3 FYRD1 RPRML ZC3H12C EYA1 SH3RF1 XIRP1
DEFB132 PKP1 ALDH3A2 NDP POU3F2 HSPA1B GDF15 PISD B3GNT6 KCNQ3 TESK2 MNX1 IRX5 CAMKK2 RCC1 KCNC4 CCDC54 MRAP2 RUFY1 SLC39A10 GRB7 B3GALT6 MED27 PDK4 GSPT1
MLLT1 HAAO TYW2 SOX2 GSTP1 TRAF5 PRR20C CAPN2 WDR93 ANKRD35 SI KEAP1 OR5H15 CLDN10 DUSP14 PFKL GREB1 DCAF8 SLC26A7 PRKCA MMP2 KLKB1 STK39 CRY2 NUF2
PDIA3 STRN RNF125 EDEM3 FOXO3 HSD17B6 LENG9 PDCD6IP PIK3IP1 SDC4 BARX2 SAP30 CASZ1 EPS8L2 SLC38A10 PUM2 SEMA6A STOM SNX4 GREM2 ARGLU1 GMNN TNKS2 GDAP2 FGD5
RCAN3 KCNJ1 PTGS1 PREX2 SLC22A10 JARID2 SYCP2 TLE4 BCL9L THRB B4GALT5 GGPS1 DPEP3 CTSF TMEM220 DLGAP5 SEC11C SLC13A1 TBCD HERC5 CHDH CCRL2 PRDM1 CTBP2 NRM
GCNT1 KLF15 RALYL PRLHR PSRC1 RAB4A BLVRB QSOX1 TPD52 TKT CRIPT PTCH1 MAP9 SLC9D1 SLC25A13 CCNC NFE2L1 KRT3 RSRC1 SLC17A2 FRAT2 PELI2 ABHD2 CCNO PTP4A2
EPHA6 CLDN4 FBXL4 AMBN RPS6 MCM7 OR11G2 KIF16B ZFYVE19 MOGAT2 STAP1 NQO2 MAPK9 CLYBL SLC2A1 TTC21B IRF1 HSP90AA1 RSAD2 SPAM1 ZNF703 GP9 CHMP4C RGS12 SLC16A6
NOP56 SUCLG1 BTNL2 SPAST NT5DC3 CRABP2 ST3GAL6 RPE65 HS3ST4 SLC45A4 PPOX DUSP16 PRKAB1 ACTL6A RNF7 NINJ1 YAP1 ROBO4 SUPT5H IQUB RASL11A EPC1 PLA2G4B OR6V1 TMEM123
CASR ORAI3 LRP10 QRICH1 CDC23 CACHD1 ZNF251 LRRC52 VWA3B RGS2 SPINK1 SLC2A7 ECT2L IGF1R FCRLB TEKT3 OTOR SATB2 SERPINB11 NF1 TMPRSS3 FARP2 ARG1 NTAN1 SIDT1
PAK4 PI4K2A PGC RANBP3L TEX261 ESRP2 ZCCHC9 SERPINB6 AAGAB OGT TK1 TSC22D4 TCF7L2 VDAC2 STOML1 DUSP11 ADRB2 OSBPL2 MCCC2 LRRC36 EID1 SEMA3C RPS6KA5 SQSTM1 RXFP4
LRRC30 BCL2L13 SIX6 DMRT2 SOX4 PGM3 OR52K1 MTFR1 PMEPA1 TTC8 PPP6C HIBADH FBXW11 NUDT7 SLC45A3 CHD3 CERK FSIP1 BRD2 GLYR1 TOR1AIP1 PPM1H HSPA12B ZNF385A TNFRSF21
HLF SERBP1 H6PD G3BP2 INSM1 HMGXB3 OR1J1 CDC45 SAMD5 POLI SCARB2 IMMP1L HIVEP2 DUSP10 LAG3 SFRP2 ENAH KCNJ11 MCFD2 WFDC2 SURF4 LGTN THBS1 ANP32E ATP6V1C2
PRSS16 USP54 GDF7 PDIK1L TMEM232 CAPN7 ABTB1 HDAC1 ARPP19 GLT8D2 SERPINA11 STH LPP CALD1 GRHL2 SIX1 OR2L13 CTDSPL ATP1B1 G6PC3 EXOSC2 LRRFIP1 ALLC COX17 NAIF1
FAM161B PHF19 APOD GLCE NOLC1 PJA2 PRR18 PDE9A AKAP12 MYO6 NAALADL2 YPEL2 MMP20 MPZL3 FAM162B TMEM89 ZBTB7B TSPAN33 TNFAIP1 CCDC82 TXK EIF4EBP2 SORBS2 ZNRF3 CDIPT
PCNP EPC2 CDV3 NT5C2 PFKFB4 EIF4EBP1 ASB4 NUCB2 WSB2 TPP2 S100P TAOK3 AKIRIN1 NKX3-1 SALL3 KIF13B ST6GALNAC6 ZBTB10 NEK6 ULK1 DNAJC21 IMP3 DACT2 TNFSF15 TMEM207
SMAD7 KIAA0319L CYSLTR1 NMI SERPINA1 WASF2 DNAJC25 TERF1 IL6R CD55 CDRT4 CHRNA2 GBF1 CDCA7L RDH11 INSR MLLT3 PNPLA7 HTR1A TBPL1 CDH26 CCDC85C SNAI2 CA8 ATAD2
KRTAP19-1 GPR34 HSD17B2 MYF5 SETDB1 INSIG2 ANKRD27 TMED3 DOK2 CEBPD SERINC3 ZDHHC16 STEAP3 CGN SLC4A4 SEL1L CHCHD5 CYTH1 PI15 MAP4K5 WDR13 UBR4 CMTM8 GRB10 ATRNL1
ENY2 FKBP5 MYOM2 LYPLA2 RNF148 FGB PPP1CB EGLN1 SPG21 SNX15 AVPR1B FOXA1 TECTA FAM53C TP53INP1 OR5AS1 SYVN1 LPXN SLC17A5 PBX3 SCYL3 RFX7 KRT7 GANC TMEM125
CAMLG SIVA1 PTK2B SLC9A3 ZNF883 ARHGAP5 APOL2 REXO2 MCL1 TSG101 GAS1 SELENBP1 HPX PKNOX2 DUSP6 ADAMTS12 BRD3 CBFB IL17F RPS14 CDKL4 KBTBD2 GRAMD1B IMPDH1 PRKAG2
FOXD3 HIPK2 DAAM1 CLIP1 SERPIND1 ZNF248 HAPLN1 NFIB FEM1C PPP4R1 VILL SLC7A2 KLK3 FAM110B LONRF1 SGPP1 ATP2A3 CPNE7 DHRS7B ALAS1 FLNB HK1 SLC27A3 SLCO4C1 GP2
NARS2 POMT2 TKTL2 TRIM46 ABHD10 SPAG9 ZNF148 MEX3B HMCN1 SNTB2 CHST3 CDC34 HEATR5A PDIA5 PPP3R1 TMEM60 HSPD1 ACOT8 B3GAT2 DLG2 ASIP CNN3 AP1S3 MEPCE LECT2
ACBD5 FCHO2 LMCD1 ADO ELOVL7 DECR1 RASEF NEU3 LRRC31 C1QTNF9 TMPRSS11F IRF6 XRN1 DEGS1 PRCC PTAR1 MYO10 EIF3G CDC42SE1 DENND5B ENDOD1 FASN HMX3 SLC35A3 ADAMTS16
CCNA2 ATP2C1 TBC1D9B SLC25A12 LSG1 CBLL1 CBX4 TMEM127 SKIL GPR101 LRRC15 SEC14L1 PKN2 USP36 GUCA2B ZDHHC6 GTF3A KLHL21 S100A13 SERINC5 PTGS2 CNOT12 PLK3 MUC20 UCK2
CLEC1B SLC3A1 EBPL CSF3R SRI PPIH OR11L1 ERC1 PYGL GLI3 ADPRH KCNS3 JAKMIP1 SNAPC4 NNAT VAT1L KLHL18 EDAR BACH1 UAP1 PARS2 NXPH4 PDCD1LG2 CLGN RABEP2
COL28A1 PSEN1 PDCD4 ARHGAP1 FAAH KCNMB2 METTL14 TNFRSF19 PLEKHM3 UGT1A5 SLC6A18 NPDC1 TRAF3IP2 SLC20A1 LRRTM2 SPTBN1 GCNT3 TRPM8 ADAMTS18 DMTF1 WRNIP1 GTF3C2 TAF10 JMJD1C TMEM184B
RAB36 BCL2 HES2 NEK11 ANXA1 EIF2AK1 TNK2 HERC3 SDR16C5 FAM162A RGS4 SLCO3A1 PITX2 ZCCHC24 VPS37D TWF1
